# Neural Stem cell:Brain

Organism: Homo sapiens
Source: Enrichr library CellMarker Augmented 2021
Set type: marker genes of a cell type
Resource: http://biocc.hrbmu.edu.cn/CellMarker/

Genes (25):
ABCG2 ADGRG1 ASCL1 BMI1 CD24 CD81 CXCR4 DCX DPYSL3 ITGA6 ITGB1 MCAM MKI67 MSI1 NCAM1 NES NEUROD1 NGFR NOTCH1 PROM1 SLITRK6 SOX1 SOX2 SOX9 VIM
